RLF (RLF zinc finger)
Homo sapiens, ChEA3 tissue library, skin

Content: genes co-expressed with the factor in samples of this tissue

Co-expressed genes (300):
HECTD1, ZNF460, ARL5B, SPAG9, RANBP2, BRAF, PIK3C2A, RLIM, CRYBG3, JMJD1C, PHF3, DDX6, KLHL11, ARHGAP5, LRBA, STRN, CEP350, MED13, RALGAPA1, METTL21AP1, RAPGEF5, XKRX, RNF169, MARCHF7, GCOM1,
NRIP1, ZNF770, ADAD1P2, WAPL, TCP11L2, AHCTF1, PELI1, TRAPPC8, ZNF644, KDM3A, CNOT1, RP11-627K11.3, FRRS1, DENND4C, TAF4B, NUP58, DIP2B, SMCHD1, TPPP2, BACH1, RELL1, ACTR3BP4, UBR5, ICE1, BLTP1,
NIPBL, PATJ, PCM1, USP38, TAOK1, RP11-689E3.2, CEP192, AP000322.53, CH507-396I9.3, TMPRSS11F, BRWD1, RBM27, RIF1, CAND1, MIB1, DICER1, LL0XNC01-131B10.2, ACAP2, DOP1A, ATP11B, SLC10A6, TNRC18P1, SETX, EIF4B, PANK3,
UBXN7, TNKS2, FHIP1A, SYCN, EHF, ARHGEF12, USP9X, TOP2B, APPL1, AFDN, AFF4, SDR9C7, DMXL1, RAB27B, PDS5A, NUFIP2, ZFYVE9, RP11-118B18.3, TASOR2, ZBTB11, USP24, NCKAP1, MARK2P8, GSX2, ARFGEF2,
FRYL, GLRX5, TPR, LNX1, SYNE2, AC091813.2, RB1CC1, NR3C2, CHD8, SP3, KDM7A, LRPPRC, C7orf57, PTAR1, GAB1, PPP4R3B, RBM12, RASGEF1B, ARHGAP32, FBXO28, CHD1, XPO4, ZDHHC20, GPBP1, ALMS1,
SF3B1, KTN1, ALDH7A1P2, ANKRD17, SP1, NWD2, LNPEP, PRR14L, KDM6A, NSD1, DUSP16, MAP3K4, ZNF267, QSER1, KRT23, EIF2AK3, BTAF1, LTN1, SLK, LIPN, YOD1, VN1R69P, TRIP12, HOMER1, DEFB103A,
WDFY3, SMG1P2, FRMD4B, H2BC4, RC3H2, STAG1, SACK1B, GNA13, LGR4, ARHGAP42, MDN1, UTRN, VPS54, ZBED6, SMCR8, VPS13D, MACF1, TRAPPC11, SIRT1, DEFB103B, FGD4, ZNF805, MTUS1, ADAM17, OPA1,
PLXDC2, RNMT, ANKHD1, BLTP3B, ABCA12, ASH1L, ITSN2, MARK2P6, MAP7, PLCXD2, KIF1B, AC069063.1, PYDC1, MGA, AKAP13, AHR, MBNL3, IVNS1ABP, NLRP10, ITPR2, WDR33, LMTK2, AGTPBP1, RP11-18M17.1, DYRK1A,
RNF223, PTF1A, SLC6A14, USP25, N4BP2, HERC1, OVOL1, PTBP3, PPM1A, MRPS30, CCSER1, RELCH, FNBP1L, PIKFYVE, DOCK1, RESF1, MIOS, PFKFB2, ZNF841, GRK3, PDK3, CCDC186, PLCG2, ZNF638, EPB41,
TRPV3, PARD3, AGFG1, FEM1C, USP37, KAT6A, ARPP19, G3BP1, ZNF121, ZC3H12C, EXOC5, ANKRD50, ACP7, GAREM1, PHIP, DENND6A, HNRNPA1P27, LATS1, MYCBP2, EPC2, DOCK4, TET2, MORC3, COP1, KANSL1L,
RP11-384A12.1, DENND1C, KLHL15, ECPAS, ADGRL2, ELF2, DIAPH2, REV1, POF1B, MATR3, RP11-107K17.2, RP11-255H23.5, SPG11, ACOX1, H1-4, CLIC5, VPS13A, FKBP15, STRBP, PPP4R2, PSD3, DSC1, CEBPZ, NBPF19, PBRM1,
H2BC5, ZNF845, AHNAK, NUP153, BCLAF1, TCF20, CHML, H1-3, PCNX1, IL36R, CTD-2410N18.5, DHX15, UBE3A, FLG2, RNASE7, CYLD, NAMPT, TRIM33, LMBR1, SESN3, MCCD1P2, NBAS, CLASP2, SCAF8, KIF13B
